Gene list: PIP(16:0/18:2(9Z,12Z))
Species: Homo sapiens
Database: Harmonizome dataset HMDB Metabolites of Enzymes
Link: http://www.hmdb.ca/metabolites/HMDB09926
Set type: metabolite
Association: protein-metabolite associations by manual literature curation
Measurement: association by literature curation

Genes (80):
- ACAP1 (ArfGAP with coiled-coil, ankyrin repeat and PH domains 1)
- ASAP1 (ArfGAP with SH3 domain, ankyrin repeat and PH domain 1)
- ATP10A (ATPase phospholipid transporting 10A (putative))
- ATP10B (ATPase phospholipid transporting 10B (putative))
- ATP10D (ATPase phospholipid transporting 10D (putative))
- ATP11A (ATPase phospholipid transporting 11A)
- ATP11B (ATPase phospholipid transporting 11B (putative))
- ATP11C (ATPase phospholipid transporting 11C (ATP11C blood group))
- ATP8A1 (ATPase phospholipid transporting 8A1)
- ATP8A2 (ATPase phospholipid transporting 8A2)
- ATP8B1 (ATPase phospholipid transporting 8B1)
- ATP8B2 (ATPase phospholipid transporting 8B2)
- ATP8B3 (ATPase phospholipid transporting 8B3)
- ATP8B4 (ATPase phospholipid transporting 8B4 (putative))
- ATP9A (ATPase phospholipid transporting 9A)
- CAVIN2 (caveolae associated protein 2)
- INPP5D (inositol polyphosphate-5-phosphatase D)
- INPPL1 (inositol polyphosphate phosphatase like 1)
- PIGA (phosphatidylinositol glycan anchor biosynthesis class A)
- PIGB (phosphatidylinositol glycan anchor biosynthesis class B)
- PIGC (phosphatidylinositol glycan anchor biosynthesis class C)
- PIGF (phosphatidylinositol glycan anchor biosynthesis class F)
- PIGG (phosphatidylinositol glycan anchor biosynthesis class G (EMM blood group))
- PIGH (phosphatidylinositol glycan anchor biosynthesis class H)
- PIGL (phosphatidylinositol glycan anchor biosynthesis class L)
- PIGM (phosphatidylinositol glycan anchor biosynthesis class M)
- PIGN (phosphatidylinositol glycan anchor biosynthesis class N)
- PIGO (phosphatidylinositol glycan anchor biosynthesis class O)
- PIGQ (phosphatidylinositol glycan anchor biosynthesis class Q)
- PIGS (phosphatidylinositol glycan anchor biosynthesis class S)
- PIGT (phosphatidylinositol glycan anchor biosynthesis class T)
- PIGU (phosphatidylinositol glycan anchor biosynthesis class U)
- PIGV (phosphatidylinositol glycan anchor biosynthesis class V)
- PIGW (phosphatidylinositol glycan anchor biosynthesis class W)
- PIGX (phosphatidylinositol glycan anchor biosynthesis class X)
- PIGY (phosphatidylinositol glycan anchor biosynthesis class Y)
- PIGZ (phosphatidylinositol glycan anchor biosynthesis class Z (Gwada blood group))
- PIK3C3 (phosphatidylinositol 3-kinase catalytic subunit type 3)
- PIK3CA (phosphatidylinositol-4,5-bisphosphate 3-kinase catalytic subunit alpha)
- PIK3CB (phosphatidylinositol-4,5-bisphosphate 3-kinase catalytic subunit beta)
- PIK3CD (phosphatidylinositol-4,5-bisphosphate 3-kinase catalytic subunit delta)
- PIK3CG (phosphatidylinositol-4,5-bisphosphate 3-kinase catalytic subunit gamma)
- PIP4P1 (phosphatidylinositol-4,5-bisphosphate 4-phosphatase 1)
- PIP4P2 (phosphatidylinositol-4,5-bisphosphate 4-phosphatase 2)
- PISD (phosphatidylserine decarboxylase)
- PITPNA (phosphatidylinositol transfer protein alpha)
- PITPNB (phosphatidylinositol transfer protein beta)
- PITPNC1 (phosphatidylinositol transfer protein cytoplasmic 1)
- PITPNM1 (phosphatidylinositol transfer protein membrane associated 1)
- PITPNM2 (phosphatidylinositol transfer protein membrane associated 2)
- PITPNM3 (PITPNM family member 3)
- PLA1A (phospholipase A1 member A)
- PLCB1 (phospholipase C beta 1)
- PLCB2 (phospholipase C beta 2)
- PLCB3 (phospholipase C beta 3)
- PLCB4 (phospholipase C beta 4)
- PLCD1 (phospholipase C delta 1)
- PLCD3 (phospholipase C delta 3)
- PLCD4 (phospholipase C delta 4)
- PLCE1 (phospholipase C epsilon 1)
- PLCG1 (phospholipase C gamma 1)
- PLCG2 (phospholipase C gamma 2)
- PLCH1 (phospholipase C eta 1)
- PLCH2 (phospholipase C eta 2)
- PLCXD1 (phosphatidylinositol specific phospholipase C X domain containing 1)
- PLCXD2 (phosphatidylinositol specific phospholipase C X domain containing 2)
- PLCXD3 (phosphatidylinositol specific phospholipase C X domain containing 3)
- PLCZ1 (phospholipase C zeta 1)
- PLEKHA8 (pleckstrin homology domain containing A8)
- PLSCR1 (phospholipid scramblase 1)
- PLSCR2 (phospholipid scramblase 2)
- PLSCR3 (phospholipid scramblase 3)
- PLSCR4 (phospholipid scramblase 4)
- PLSCR5 (phospholipid scramblase family member 5)
- PLTP (phospholipid transfer protein)
- PREX1 (phosphatidylinositol-3,4,5-trisphosphate dependent Rac exchange factor 1)
- PTDSS1 (phosphatidylserine synthase 1)
- PTDSS2 (phosphatidylserine synthase 2)
- PTEN (phosphatase and tensin homolog)
- TPTE2 (transmembrane phosphoinositide 3-phosphatase and tensin homolog 2)
